Disease: Testicular Neoplasms
Species: Homo sapiens
Database: Rat Genome Database disease ontology annotations
Description: Tumors or cancer of the TESTIS. Germ cell tumors (GERMINOMA) of the testis constitute 95% of all testicular neoplasms.
Identifier: DOID:9004207
Synonyms: neoplasm of testis; Rete Testis Tumor; Rete Testis Tumors; Testicular Neoplasm; Testicular Tumors; testis neoplasm
Parent terms: is a testicular disease; is a Male Genital Neoplasms; is a Endocrine Gland Neoplasms
Child terms with annotated genes: testicular cancer (185); Testicular Germ Cell Tumor (193); Testicular Teratoma (1)
Evidence codes: EXP inferred from experiment; IAGP association of genotype and phenotype; IEP expression pattern; ISO sequence orthology

Genes annotated directly (19):
- ALOX12 (arachidonate 12-lipoxygenase, 12S type): IEP PMID:14767568
- ATF7IP (activating transcription factor 7 interacting protein): EXP from CTD PMID:20543847
- BAP1 (BRCA1 associated deubiquitinase 1): EXP from CTD PMID:25231345
- CCNA1 (cyclin A1): IEP PMID:15800920
- CCND2 (cyclin D2): IEP PMID:15800920
- CDKN1B (cyclin dependent kinase inhibitor 1B): ISO PMID:11376116
- DMRT1 (doublesex and mab-3 related transcription factor 1): EXP from CTD PMID:20543847
- ERCC1 (ERCC excision repair 1, endonuclease non-catalytic subunit): EXP from CTD PMID:19956886
- ERCC4 (ERCC excision repair 4, endonuclease catalytic subunit): EXP from CTD PMID:19956886
- FGF9 (fibroblast growth factor 9): EXP from CTD PMID:33172093
- GSTM1 (glutathione S-transferase mu 1): IAGP PMID:18162130
- KITLG (KIT ligand): EXP from CTD PMID:19483681
- KLK10 (kallikrein related peptidase 10): IEP PMID:11920956
- MGMT (O-6-methylguanine-DNA methyltransferase): IAGP PMID:12483540
- PCNA (proliferating cell nuclear antigen): disease progression, IEP PMID:7474604
- PLAAT3 (phospholipase A and acyltransferase 3): IEP PMID:11526504
- RNF4 (ring finger protein 4): IEP PMID:14644130
- SMAD1 (SMAD family member 1): ISO PMID:17967875
- SMAD5 (SMAD family member 5): ISO PMID:17967875

Further genes annotated to more specific terms (201):
ABCC5, ACE, ACSM6, ADA2, AKT1, AKT2, ALDH7A1, ALOX12B, ALOX5, APBB2, ARID5B, ARL5C, ARPC1A, ASAH2B, ATG4B, ATP11AUN, ATP11C, ATP2A1, AUTS2, B3GALT5, BCL10, BIRC2, BIRC3, BIRC5, BIRC6,
C12orf71, C1orf94, C1S, C22orf42, CACYBP, CAMSAP3, CCHCR1, CCT2, CD109, CDC123, CDRT15, CHAF1A, CHD1, CIAO1, CP, CUL2, DAZL, DCUN1D1, DDB1, DDX47, DDX54, DDX6, DENND3, DGKZ, DICER1,
DIS3L, DMD, DNAJA1, DNM2, DPY19L2, DUS3L, EIF2S2, EIF4B, EIF6, ELP5, ENGASE, ERGIC2, ERO1B, EXOSC10, FANCM, FCGR3A, FCGRT, FGD4, FGFR3, FGGY, FN1, FUBP1, FYB1, GABRR1, GCNT1,
GNAS, GNLY, GRIP2, GSDMB, GSTO1, GSTP1, HACL1, HAUS6, HEATR3, HGF, HPGDS, HSP90AB1, ICOSLG, IFT81, IK, IL17RB, IL2RB, IL37, IRAK1, ITGAE, ITGB4, KDM3B, KDM5B, KIT, KLHDC4,
KLHL1, LAMA1, LONP1, LRCH4, MACF1, MAD1L1, MARF1, MDC1, MED12, MED23, MERTK, MFN2, MIA2, MIF4GD, MINDY3, MLKL, MMP2, MUC17, MYD88, MYO3A, MYOM3, NAIP, NCAPD2, NEB, NIPBL,
NPTXR, NTNG1, NUP62CL, OBSCN, OSGIN2, OTOP1, OTUB1, PARP6, PDE2A, PGAM5, PITX1, PKMYT1, POLA1, POU5F1, PPP1R10, PRDM14, PRKD3, PRODH, PTCD3, PTPN11, R3HCC1L, RAD51AP1, RECQL4, RFWD3, RGS4,
RNF19B, RPS23, RPTOR, SALL4, SAT1, SCN7A, SELENOI, SLC16A9, SLC35B4, SLC35E1, SLC39A7, SLC9A6, SLCO1B3, SMARCAD1, SNRPA1, SPAM1, SPATA31A3, STAU2, STK11, SYCP1, TBC1D15, TCF19, TDG, TEAD2, TECTB,
TENM3, TERT, THOC5, TOX4, TPGS2, TPTE2, TRDMT1, TRIP12, TRMU, TROAP, TUSC3, UBA3, USP34, USP9X, VANGL1, VARS2, VHL, VPS72, ZAR1L, ZC3H7A, ZNF384, ZNF432, ZNF587B, ZPBP, ZWILCH,
ZYG11A
